regulation of secretion by cell (GO:1903530)
Caenorhabditis elegans, WormEnrichr library Coexpression Predicted GO Biological Process 2018

Set type: genes predicted for the term from their co-expression with genes already linked to it

Genes (200):
aat-5, abts-3, acc-4, acr-19, acy-1, acy-2, aex-3, aex-6, amt-3, avr-14, bug-1, cab-1, cal-4, casy-1, cat-1, ccb-1, cdk-14, cdka-1, cdkl-1, ceh-17, ceh-24, cfi-1, cha-1, che-12, cho-1,
cka-2, ckk-1, ckr-2, clip-1, cmk-1, cpna-4, cpna-5, cwp-5, daf-37, daf-38, daf-5, dat-1, dgk-1, dkf-2, dop-1, dop-2, dop-3, dop-5, dop-6, dyc-1, dyn-1, eat-4, egl-2, egl-21, egl-3,
egl-36, egl-47, egl-8, F10E7.9, F21D12.3, F54C9.7, feh-1, flp-1, flp-18, flp-9, frm-3, gar-1, gar-2, gar-3, gbb-1, gbb-2, gcy-15, gcy-23, glc-3, glc-4, glr-3, glr-5, gnrr-4, gpa-14, gpa-2,
gpa-3, gpa-7, gpcp-1, grk-2, ida-1, jnk-1, jph-1, K09E9.4, K11H12.9, kcnl-2, kin-1, kin-2, klu-1, klu-2, kvs-1, lad-2, lgc-30, lgc-37, lgc-38, lgc-39, lgc-41, lgc-46, lgc-50, lgc-55, lgc-56,
lgc-57, lgc-58, lron-14, M03C11.1, madd-4, mapk-15, marc-5, mec-1, mec-2, mec-9, mgl-2, mgl-3, mod-1, nca-2, ncx-4, nlp-1, nlp-14, nmr-1, npr-1, npr-16, npr-18, npr-27, npr-3, olrn-1, pag-3,
pde-1, pde-3, pde-4, pdfr-1, pkc-1, plc-1, ptl-1, ptp-3, qui-1, rab-3, rab-37, rbf-1, rga-6, rgs-1, rimb-1, sad-1, sbt-1, scd-2, ser-2, ser-3, ser-4, ser-7, snf-11, sng-1, snn-1,
snt-1, snt-3, snt-4, snt-7, sol-1, sta-1, sulp-1, syd-1, tag-180, tbc-16, tbc-8, tmc-1, tom-1, tpa-1, trk-1, trp-1, trp-2, twk-17, twk-29, twk-39, twk-43, twk-7, twnk-1, tyra-2, tyra-3,
ubc-17, ubc-21, unc-10, unc-103, unc-104, unc-13, unc-14, unc-17, unc-18, unc-2, unc-25, unc-31, unc-36, unc-41, unc-43, unc-47, unc-58, unc-64, unc-7, unc-73, unc-77, unc-79, unc-8, unc-80, unc-9
